# PMC4557106 F3

Organism: Homo sapiens
Source: Enrichr library PFOCR Pathways 2023
Set type: genes read from a pathway figure of a published paper
Resource: https://pfocr.wikipathways.org/

Genes (9):
- MST1 (macrophage stimulating 1)
- APC (APC regulator of Wnt signaling pathway)
- LATS2 (large tumor suppressor kinase 2)
- TBX5 (T-box transcription factor 5)
- SAV1 (salvador family WW domain containing protein 1)
- TAFAZZIN (tafazzin, phospholipid-lysophospholipid transacylase)
- RHO (rhodopsin)
- YES1 (YES proto-oncogene 1, Src family tyrosine kinase)
- LATS1 (large tumor suppressor kinase 1)

Study: PMC4557106
